Organism: Mus musculus
Source: miEAA, GO Annotations indirect mature

microRNAs (10):
mmu-miR-144-3p, mmu-miR-16-1-3p, mmu-miR-466f-3p, mmu-miR-466q, mmu-miR-467f, mmu-miR-503-3p, mmu-miR-669c-3p, mmu-miR-672-3p, mmu-miR-7212-3p, mmu-miR-8118

microRNA set: mitral valve development (GO:0003174)
